Organism: Homo sapiens
Source: Harmonizome dataset GO Biological Process Annotations 2025
Set type: biological process
Association: gene-biological process associations from curated gene annotations
Measurement: association by literature curation

Genes (11):
CD47 IL12A IL12B IL12RB1 IL12RB2 JAK2 P4HB PLCB1 SIRPA STAT4 TYK2

Set: cellular response to interleukin-12
Link: http://amigo.geneontology.org/amigo/term/GO:0071349
